# ifi30

Organism: Homo sapiens
Source: Harmonizome dataset GeneRIF Biological Term Annotations
Set type: biological term
Association: gene-biological term associations from literature-supported statements describing functions of genes
Measurement: association by literature curation

interferon, gamma-inducible protein 30. The protein encoded by this gene is a lysosomal thiol reductase that at low pH can reduce protein disulfide bonds. The enzyme is expressed constitutively in antigen-presenting cells and induced by gamma-interferon in other cell types. This enzyme has an important role in MHC class II-restricted antigen processing. [provided by RefSeq, Jul 2008] (NCBI Entrez Gene Database, 10437)

Genes (4):
SPP1 CD163 CRP IFI30
